# GO0042296 isg15 ligase activity

Organism: Homo sapiens
Source: miEAA, miRWalk GO mature

microRNAs (4):
hsa-miR-1-3p, hsa-miR-149-5p, hsa-miR-186-5p, hsa-miR-26b-5p
